Gene list: Neuronal cell body membrane
Species: Homo sapiens
Database: Enrichr library Jensen COMPARTMENTS
Set type: proteins located in a subcellular compartment
Resource: http://compartments.jensenlab.org/

Genes (17):
AMIGO1 ATP2B1 CX3CR1 DAB2IP FLRT1 GABRA5 HPCA KCNA2 KCNB1 KCNB2 KCNC1 KCNC2 KCND2 KCNE3 RGS8 SLC4A8 TACR3
